Disease: Unconsciousness
Species: Homo sapiens
Database: Rat Genome Database disease ontology annotations
Description: Loss of the ability to maintain awareness of self and environment combined with markedly reduced responsiveness to environmental stimuli. (From Adams et al., Principles of Neurology, 6th ed, pp344-5)
Identifier: DOID:9007650
Synonyms: Loss of Consciousness; Unconscious State; Unconscious States
Parent terms: is a Consciousness Disorders
Child terms with annotated genes: Syncope (67); Stupor (1); Coma (13)
Evidence codes: EXP inferred from experiment; IAGP association of genotype and phenotype

Genes annotated directly (6):
- ADPRS (ADP-ribosylserine hydrolase): IAGP from ClinVar
- BSN (bassoon presynaptic cytomatrix protein): IAGP from ClinVar PMID:25741868
- CCK (cholecystokinin): EXP from CTD PMID:6281507
- DEAF1 (DEAF1 transcription factor): IAGP from ClinVar PMID:25741868
- PTEN (phosphatase and tensin homolog): IAGP from ClinVar PMID:25741868
- TRH (thyrotropin releasing hormone): EXP from CTD PMID:6281507

Further genes annotated to more specific terms (79):
- ABCB4 (ATP binding cassette subfamily B member 4)
- ABCC8 (ATP binding cassette subfamily C member 8)
- ABCC9 (ATP binding cassette subfamily C member 9)
- ACTL6A (actin like 6A)
- ALPL (alkaline phosphatase, biomineralization associated)
- ANO5 (anoctamin 5)
- ATP7B (ATPase copper transporting beta)
- CACNA1E (calcium voltage-gated channel subunit alpha1 E)
- CARS2 (cysteinyl-tRNA synthetase 2, mitochondrial)
- CASQ2 (calsequestrin 2)
- CDK5RAP2 (CDK5 regulatory subunit associated protein 2)
- CEP152 (centrosomal protein 152)
- CFTR (CF transmembrane conductance regulator)
- CHAT (choline O-acetyltransferase)
- CHD8 (chromodomain helicase DNA binding protein 8)
- COL3A1 (collagen type III alpha 1 chain)
- COL4A1 (collagen type IV alpha 1 chain)
- COL4A5 (collagen type IV alpha 5 chain)
- COL5A1 (collagen type V alpha 1 chain)
- COL6A1 (collagen type VI alpha 1 chain)
- CPS1 (carbamoyl-phosphate synthase 1)
- CYP2D6 (cytochrome P450 family 2 subfamily D member 6 (gene/pseudogene))
- DHX29 (DExH-box helicase 29)
- DNAH11 (dynein axonemal heavy chain 11)
- DOCK8 (dedicator of cytokinesis 8)
- ELN (elastin)
- FA2H (fatty acid 2-hydroxylase)
- FANCM (FA complementation group M)
- GCG (glucagon)
- GCK (glucokinase)
- HMOX1 (heme oxygenase 1)
- ICAM1 (intercellular adhesion molecule 1)
- IL2RA (interleukin 2 receptor subunit alpha)
- INHBB (inhibin subunit beta B)
- ITGAM (integrin subunit alpha M)
- KCNK3 (potassium two pore domain channel subfamily K member 3)
- KCNQ1 (potassium voltage-gated channel subfamily Q member 1)
- KDM5B (lysine demethylase 5B)
- KMT5B (lysine methyltransferase 5B)
- LMNA (lamin A/C)
- MAP2K4 (mitogen-activated protein kinase kinase 4)
- MAP2K6 (mitogen-activated protein kinase kinase 6)
- MASP2 (MBL associated serine protease 2)
- MEFV (MEFV innate immunity regulator, pyrin)
- MEGF10 (multiple EGF like domains 10)
- MPI (mannose phosphate isomerase)
- MPO (myeloperoxidase)
- MT-CO1 (mitochondrially encoded cytochrome c oxidase I)
- MTO1 (mitochondrial tRNA translation optimization 1)
- MYBPC3 (myosin binding protein C3)
- MYH7 (myosin heavy chain 7)
- NF1 (neurofibromin 1)
- NLRP3 (NLR family pyrin domain containing 3)
- NPPB (natriuretic peptide B)
- NUS1 (NUS1 dehydrodolichyl diphosphate synthase subunit)
- OXT (oxytocin/neurophysin I prepropeptide)
- PCCB (propionyl-CoA carboxylase subunit beta)
- PCNT (pericentrin)
- PGM1 (phosphoglucomutase 1)
- PLXNA1 (plexin A1)
- POLG (DNA polymerase gamma, catalytic subunit)
- PRKAR1A (protein kinase cAMP-dependent type I regulatory subunit alpha)
- PRSS12 (serine protease 12)
- RIT1 (Ras like without CAAX 1)
- RYR1 (ryanodine receptor 1)
- RYR2 (ryanodine receptor 2)
- SACS (sacsin molecular chaperone)
- SCN5A (sodium voltage-gated channel alpha subunit 5)
- SDHD (succinate dehydrogenase complex subunit D)
- SLC2A1 (solute carrier family 2 member 1)
- SLC6A1 (solute carrier family 6 member 1)
- SMARCA4 (SWI/SNF related BAF chromatin remodeling complex subunit ATPase 4)
- SOS1 (SOS Ras/Rac guanine nucleotide exchange factor 1)
- SPOP (speckle type BTB/POZ protein)
- STK11 (serine/threonine kinase 11)
- TNXB (tenascin XB)
- TRPV4 (transient receptor potential cation channel subfamily V member 4)
- TSHB (thyroid stimulating hormone subunit beta)
- ZSWIM6 (zinc finger SWIM-type containing 6)
